Organism: Homo sapiens
Source: Enrichr library Rummagene kinases
Set type: gene sets mined from supplementary tables of open-access papers
Resource: https://rummagene.com/

Genes (67):
- ATR (ATR checkpoint kinase)
- BABAM1 (BRISC and BRCA1 A complex member 1)
- BABAM2 (BRISC and BRCA1 A complex member 2)
- BCCIP (BRCA2 and CDKN1A interacting protein)
- BRCC3 (BRCA1/BRCA2-containing complex subunit 3)
- CDC45 (cell division cycle 45)
- CDC7 (cell division cycle 7)
- CDK1 (cyclin dependent kinase 1)
- CDK2 (cyclin dependent kinase 2)
- CDK9 (cyclin dependent kinase 9)
- CHAF1B (chromatin assembly factor 1 subunit B)
- CHD1L (chromodomain helicase DNA binding protein 1 like)
- CIB1 (calcium and integrin binding 1)
- DDB1 (damage specific DNA binding protein 1)
- DTL (denticleless E3 ubiquitin protein ligase adapter)
- FANCA (FA complementation group A)
- FANCD2 (FA complementation group D2)
- FANCG (FA complementation group G)
- FANCI (FA complementation group I)
- FANCL (FA complementation group L)
- FEN1 (flap structure-specific endonuclease 1)
- GADD45A (growth arrest and DNA damage inducible alpha)
- GINS2 (GINS complex subunit 2)
- GTF2H3 (general transcription factor IIH subunit 3)
- HLTF (helicase like transcription factor)
- HUWE1 (HECT, UBA and WWE domain containing E3 ubiquitin protein ligase 1)
- INTS3 (integrator complex subunit 3)
- MAD2L2 (mitotic arrest deficient 2 like 2)
- MMS22L (MMS22 like, DNA repair protein)
- MSH2 (mutS homolog 2)
- MSH6 (mutS homolog 6)
- NONO (non-POU domain containing octamer binding)
- NSMCE4A (NSE4A component of SMC5/6 complex)
- PARP1 (poly(ADP-ribose) polymerase 1)
- POLD1 (DNA polymerase delta 1, catalytic subunit)
- POLD2 (DNA polymerase delta 2, accessory subunit)
- POLE (DNA polymerase epsilon, catalytic subunit)
- POLR2A (RNA polymerase II subunit A)
- POLR2B (RNA polymerase II subunit B)
- POLR2C (RNA polymerase II subunit C)
- POLR2E (RNA polymerase II, I and III subunit E)
- POLR2G (RNA polymerase II subunit G)
- POLR2H (RNA polymerase II, I and III subunit H)
- PRKDC (protein kinase, DNA-activated, catalytic subunit)
- RAD21 (RAD21 cohesin complex component)
- RBM14 (RNA binding motif protein 14)
- RBM14-RBM4 (RBM14-RBM4 readthrough)
- RDM1 (RAD52 motif containing 1)
- RFC2 (replication factor C subunit 2)
- RFC3 (replication factor C subunit 3)
- RFC5 (replication factor C subunit 5)
- RNASEH2A (ribonuclease H2 subunit A)
- RPA1 (replication protein A1)
- RPA2 (replication protein A2)
- RPS3 (ribosomal protein S3)
- RUVBL2 (RuvB like AAA ATPase 2)
- SPRTN (SprT-like N-terminal domain)
- SUMO1 (small ubiquitin like modifier 1)
- SUPT16H (SPT16 homolog, facilitates chromatin remodeling subunit)
- TDG (thymine DNA glycosylase)
- TRIP13 (thyroid hormone receptor interactor 13)
- UIMC1 (ubiquitin interaction motif containing 1)
- USP1 (ubiquitin specific peptidase 1)
- VCP (valosin containing protein)
- XRCC5 (X-ray repair cross complementing 5)
- XRCC6 (X-ray repair cross complementing 6)
- ZRANB3 (zinc finger RANBP2-type containing 3)

Gene set: PMC7442474-abc0629 Data S2.xlsx-DTX2 Ubiquitinated DDR protein-Gene Names DDR1
Study: PMC7442474
